Organism: Homo sapiens
Source: LncTarD

Positively regulated targets (1):
- IFITM1 (interferon induced transmembrane protein 1): Non-small cell lung cancer, ceRNA(miR-147a), cell metastasis(+);cell growth(+); PMID 33968966

Regulator (lncRNA or gene): LINC00847 (long independently transcribed non-coding RNA 847)
